Set: PMC5514720 F2
Species: Homo sapiens
Database: Enrichr library PFOCR Pathways 2023
Study: PMC5514720
Set type: genes read from a pathway figure of a published paper
Resource: https://pfocr.wikipathways.org/

Genes (14):
NUMB, NOTCH2, NOTCH1, DLL1, DLL3, MAG, NUMBL, DLL4, NOTCH4, JAG2, HES1, HES7, NOTCH3, HES5
